Organism: Mus musculus
Source: ChIP-Atlas target genes
Method: ChIP-seq peaks within 5 kb of the transcription start site, averaged over public experiments; at most 1,000 genes are listed

Genes ranked by mean peak score (999):
Ctso, Erap1, Cldn34d, Rab5c, Tap2, Parp10, Grina, Tnp2, Socs1, Tuba3b, Brox, Aida, Xaf1, Tcstv3, H2-T22, Gm6034, Rbck1, Clic5, Irgm2, Psmb10, Ctrl, Nmi, Ifit1bl2, Ifit1, Trim30c,
Ifi35, Rtp4, Uba7, Oasl2, Oas1c, Oas1b, Igtp, Ms4a4d, Rnf31, Psme2, Zbtb22, Tapbp, Usf1, H2-T10, Bst2, Trafd1, Usp18, Psmb8, Nub1, S1pr4, Ncln, Parp12, Ddx60, Gm12250, Ran,
Cmpk2, Tmem140, Parp4, Cpap, Ogfr, Mx2, Mov10, Irgm1, Isg15, Agrn, Serpinb9, Trim21, Trim26, Apobec4, Gbp7, 1110038F14Rik, Ggnbp1, Bak1, Tapbpl, Psma4, AY074887, Parp9, Dtx3l, Prkn, Pacrg,
Lancl2, Kcnab1, H2-T24, Psme1, Fitm1, Pomp, Il18bp, Rnf19b, Tmem229b, Cd274, H2-M3, Inhba, Trim69, Ifit3b, Flt3l, Acyp2, Tbrg1, Stat2, Apof, Hcar2, Enpp4, Htr3b, Rab21, Tmem100, Nmral1,
Nod2, Ifit3, Lsg1, Snx10, Max, Flcn, Pkig, Hk3, Ly6g6f, Abhd16a, Samd9l, Rbm43, Znfx1, Klf6, Pxk, Arhgap25, Acsl5, Gbp9, Zfp319, Usb1, Isg20, Tmem125, Hfe, Cmc2, Cenpn,
Rnaset2b, Trim56, Gbp3, Asb13, Rnaset2a, Psma5, Pcgf5, Idnk, Itpka, Gbp2, Ifi47, Fam53c, Pou4f1, Lrpprc, Kat2b, Phc2, Junb, Slc15a3, Ppm1l, Sp4, Keap1, Oas3, Oxr1, Lcat, Pcsk1,
Csta2, Tmcc3, Osbpl9, Dcp2, Akr1b1, Tnfsf10, Zbp1, Pde4b, Tst, Mpst, Prkci, Eed, Cmtr1, Tigd5, Eef1d, Sectm1a, Ripk2, Ube2l6, Il27, Dars2, Ube2a, Zc3hav1, Tor1aip2, Tor1aip1, Usp42,
Sppl2a, Smc3, Lrrk1, Tap1, Psmb9, Frat2, Fus, Slamf8, Usp25, Abhd2, Galnt10, Noct, Prkd2, Zbtb3, Polr2g, Uqcrh, Lrrc41, Nae1, Ca7, Aurkb, Tut7, Pced1b, Amigo2, Kpna1, Ccdc6,
Septin11, Il15ra, Misp, Hdac2, Bid, Kremen2, Ifih1, Herc6, Gse1, Il15, Fer, Tgtp2, Mlst8, Rbl1, Tcp11l2, Rsad2, Trappc14, Seh1l, Unc50, Coa5, Scml4, Taf15, Atg101, Gm8369, Fcf1,
Arel1, Slc6a19, Zfp945, Adgre1, Trim34a, Rfesd, Srek1ip1, Cwc27, Psip1, Psma2, Mrpl32, Atrnl1, Foxp1, Trim12c, Map3k14, Smim14, Rita1, Ddx54, Aldh4a1, Stat1, Whamm, Frat1, Sbno2, Plgrkt, Parp14,
Hyal2, Tada3, Arpc4, Phlpp2, Cdipt, Slbp, Nod1, Gipc1, Nphp4, Kcnab2, Selenow, Slamf9, Git2, Ankrd13a, Pik3r3, Ppp1r13l, Polr1g, Slc45a4, Tpt1, Bzw1, Tmem72, Phrf1, Pfdn4, Dmrtc1a, Rnf213,
Sash1, Map7d1, Ndufb1, Cpsf2, Tnfaip8l3, Them6, Myl12a, Katna1, Vps51, Tmem260, Raly, Uros, Bccip, Cfap58, Rnf141, C2, Eif4e3, Rapgef6, Gbgt1, Tdrd7, Jpt1, Srxn1, Mia2, Fam227a, Cby1,
Cdiptos, Rhbdd3, Ewsr1, Prdm10, Dhx58, Wdr43, Lck, Rpn2, Mroh8, Sspn, Fbxo33, Gbp4, Tm6sf1, Uchl3, Cdca7l, Il31ra, Syvn1, Ss18, Clasp1, Calm3, Leprotl1, Rnpepl1, Dusp28, Ankmy1, Rax,
Rcn1, Casp1, Plcl2, Card19, Xdh, B2m, Bcl6, Eif3b, Ptdss1, Mterf3, Plekha2, Atg12, Ap3s1, Trim58, Cflar, Hrc, Oga, Wsb2, Elf1, Ndst2, Apobec1, Bzw2, Ankmy2, Ms4a4c, Cspp1,
Cops5, Tpm3, Cul2, Sod2, Tmem87a, Ganc, Tspan4, Polr2l, Trim12a, Fkbp3, Fancm, Elk4, Rnf135, Espn, Cdyl, Tlr6, Fam222b, Slc35e2, Nt5c3, Dgat2, Trim5, Tmbim6, Paxip1, Oasl1, Cdkl4,
Aif1, Atad1, Nup210l, Bltp1, Acod1, Asmt, Larp1, Wdr25, Wars1, Spats2l, Usp12, Tjp3, Pip5k1c, Asah1, Samhd1, Tbk1, Otor, Ccl5, Rnasek, Bacc1, Vps54, Wrn, Purg, Spag11a, Mtus2,
Ptcd3, Polr1a, Prcp, Ddias, Gbp5, Gm12185, Slc12a7, Psma3, Gpr152, Cabp4, Ube2b, Cdkl3, Ulbp1, Polg, Cyp26c1, Casp7, Tnfsf13b, Fos, Ddx21, Tial1, Fam111a, Senp1, Pfkm, Zdhhc14, Cox18,
Dusp10, 1700056E22Rik, Nr6a1, Rigi, Cyld, Cenpe, Lrif1, Nlrp1b, Mtm1, Slc25a37, Ptcd2, Mrps27, Sema4d, Mrps11, Mrpl46, Adar, Cntrl, Gbp6, Plaat3, Tcf7l2, Saraf, Wasf2, Cnot6, Col18a1, Cd164,
Crybg1, Gtpbp2, Or1p1, Ptk2, Uba1, Casp8ap2, Rab3ip, Hivep2, Map4k3, Mlkl, Cxcl10, Apobec3, Slc25a22, Sptbn4, Blvrb, Daxx, Tnfrsf1b, Snrk, Top2a, Hexim1, Rpl19, Cacnb1, Grn, Apol9b, Scfd1,
Jak2, Iqch, Aagab, Prkdc, Mcm4, Madd, Dipk1a, Ifit2, Ube2d3, Cct5, Atpsckmt, Hamp, Tlr4, BC005537, Snw1, Tgtp1, Dnaja2, Zfp202, B3gnt3, Pknox1, Cdk19, Ifitm3, Spryd7, Sri, Tmcc2,
Capn5, Srpk2, Vwa5a, Slfn5, Phactr1, Vamp8, Zfp526, Dedd2, Tpst1, Tmem131l, Taf7, Traf5, Myl12b, Nup98, Fam241a, E030018B13Rik, Dusp11, Shfl, Ppp6r1, Rnpep, Stxbp1, Tmem106a, Slc37a3, Rab19, Tnfrsf14,
Kat8, Lacc1, Ccdc122, Smim40, Igip, Ankib1, Nampt, Cdt1, Trir, Get3, Wdr53, Laptm4a, Krit1, Piwil4, Gns, Smg7, Rab28, Mat2a, Cfap77, Cln8, Tent4a, Bard1, Il7, Trim7, Prox2,
Dlst, Ctss, Parp11, Fbxo45, Frs2, Bloc1s6, Stambpl1, Myrfl, Apol9a, Rmdn3, Vwa3b, Acadl, Tlr11, Sun1, H2-L, H2-D1, Npat, Atm, Traf2, Vamp5, Hap1, Lag3, Dut, Csf1, Rps20,
Zfp219, Tmem253, Ccm2, H2-K1, Ndrg3, Lgals8, Zcwpw2, Azi2, Fbxo7, Zdhhc21, Fez2, Tiprl, Smarcd3, Alkbh5, Ss18l1, Psma7, Tmem171, Cd86, Glrp1, Tifa, Ccl12, H2-Q4, Msrb2, Mex3c, Xpo6,
Ptov1, Clca2, Slc2a6, Gnb2, Atp6v0c, Nfkbid, Hcst, Nck2, Tfap2a, Mitf, Atf3, Gsdmd, Tasor2, BC147527, Ccrl2, Zfp36, Angpt1, Cyp4v3, Dram1, Sec23b, Slc38a2, Por, Tmco4, Rit1, Mtus1,
Krtcap3, Sfi1, N4bp2l1, Slfn1, Ilf2, Mtmr14, Irf2, Psmg4, Alx4, Tti2, Sp140l1, Psma1, Ccnd1, Nol8, Cenpp, H2bc6, Aim2, Hmox2, Itgb1bp2, S100a10, Sp140, Sp110, Pde4a, Selenop, Wbp4,
Calhm6, Lta, Ppp1r13b, Hes7, H4c4, Fbxl14, BC029722, Unc93b1, Aff1, Rusc2, Lims1, Far1, Cd36, Dtd2, Stx7, Fyb1, Atp8a1, Ctnna3, Dap3, Triobp, Asb4, Tcirg1, Ndufs7, Ciita, Dcaf15,
Scpep1, Nr3c2, Ppp6r3, Mgrn1, Dpp9, Smarcc2, Ptbp3, Tmbim4, Dtd1, Clrn3, Scarb2, Elmod2, D16Ertd472e, H2-T7, Inava, N4bp1, Cd40, Samd4, H2bc13, Gfpt1, Lrp11, Pld4, Susd6, Frmd6, Rnf14,
H2-Q9, H2-Q7, Cacng6, Fgl2, Pik3ip1, Mtf2, Dmxl1, Trim41, Or10h5, Nlrp1a, Scamp2, Cd47, Caprin1, Mblac1, Bmp2, Arsb, Ttk, Akirin1, Ifit1bl1, Kmt2a, Atp10a, Fmc1, Lrrc51, Or4z4, Spata17,
Gpatch2, Fmr1, Rpl22, Ccdc85c, Ccnt2, Trim59, Calcrl, Chmp3, Nadk2, Casp8, Knl1, Rsl24d1, Bltp3a, Pcyt1b, Pik3r5, Padi4, Lsm6, Dennd1b, P2ry14, Mlec, Plxdc1, Dhh, Zfp160, Rnf115, Polr3c,
Nr4a3, Batf2, Mycbp2, Mocs3, Dpm1, Ssrp1, P2rx3, Tacr2, Armc8, Mlxipl, Wasl, Tmem192, Epsti1, Sdhb, Mx1, Gnas, Tut4, Rps13, Slamf7, Phf11d, Efhb, Arl2, Ticam2, Fanci, Eng,
Tmigd1, Klf3, Galnt2, Naa25, Glipr2, Trim17, H3f4, Clec2d, Tmem209, Ssmem1, Wipf1, Grap2, Ttc39c, Siglec1, F11r, 9930111J21Rik2, Atg16l2, Scly, Trim25, Psap, Gbp2b, 4931414P19Rik, Srsf6, Trim30b, Prm3,
Frmd4a, Lgals3bp, Usp5, Cdca3, Il10, Agbl5, Diaph1, Fxr2, Zc3h7a, H2ac25, Utp18, Mbtd1, Insl6, Icam2, Isoc1, Spi1, Gripap1, Zfp692, Wdr37, Kpna3, Etnk1, Dusp7, Prkacb, Gbp8, Dguok,
Or52b3, Dpysl2, Creb1, Ttc9c, Hnrnpul2, Abhd6, Zfp777, Fnip1, Dbnl, Rmnd5a, Timm17b, Sirt2, Pqbp1, Nfkbib, Ptpre, Sptlc2, Gm5431, Fbn1, Mybl1, Med28, Prmt5, Trip10, Gpr108, Ep400, Borcs6,
Cd27, Cacybp, Slc10a7, Rbmxl1, Usp15, Etv6, H2-Q8, H2-Q6, Bbc3, P2ry12, Fam53b, Anxa4, Tia1, Rs1, Uchl5, Ro60, Lrrc72, Tle4, Esd, Zfp839, Mok, Rasa1, Lipe, Tjp2, Slc25a28,
Pdcd6, Rbm12b2, Lta4h, Spop, Psrc1, Nxpe5, Mier1, Ifi211, Iigp1, Sirt1, Mmp14, Nlrp6, Exoc2, Milr1, Tbc1d17, Akt1s1, Plscr3, Btn1a1, Ptk2b, Cpq, Ccdc73, Rtcb, Zfp513, Trmo, Or2w6,
Mad2l2, Nudt13, Dgkh, 9930111J21Rik1, Gm29733, Txn1, Ap3m2, Or6c213, Pagr1a, Mvp, Or10a3, Brip1, Trdmt1, Tmem268, Fam43a, Nuak2, Slc35g3, Sp2, Zfp106, Vsir, Sf3b1, Ift27, Slfn8, Snx32, Actrt3,
Rab11a, Timeless, Ccdc80, Rlbp1, Cnot8, Dohh, Lasp1, Polr2a, Eogt, Tmem198b, Dnajc14, Dram2, Cept1, Bcar3, Aloxe3, Timmdc1, Cdc42ep4, Lrrfip1, Mynn, Ube2v1, Coro2a, Xcr1, Ephb2, Sesn3, Galnt7,
Tanc1, Atxn7, Fbxo31, Il12rb1, Nsmce4a, Glrx2, Klri1, Iqsec2, Cpeb3, Mdm4, Brms1, B4gat1, Lyrm1, Dcun1d3, Entpd1, Rab12, Marchf5, Crybb1, Cryba4, Sacm1l, Cox10, Polr3e, H2-T23, Tmed7, Eif1a,
Dot1l, Ets1, Itm2b, Prpf40a, Arl6ip6, Nab1, Khdc4, Synpo, Ctla2b, Mrpl27, Eme1, Gsg1l, Trp53, Wrap53, Fcgr4, Tcof1, Ttf1, Atp13a1, St6galnac4, Sp100, Fth1, Chst15, Atf7, Cd180

Factor: Irf1 (interferon regulatory factor 1)
